Phenotype: campaniform sensillum L3-1 of wing vein L3
Species: Drosophila melanogaster
Database: FlyBase phenotype annotations (phenotypic class, or the anatomical structure affected)
Description: Most proximal of the three dorsal campaniform sensilla of wing vein L3. It is a large circular sensillum, with a high profile and a distinct discontinuity between the dome and socket.
Identifier: FBbt:00004087
Synonyms: d.L.III 1; L3-1; proximal sensillum; sensillum campaniformium L3-1 of wing vein L3
Parent terms: is a wing campaniform sensillum; part of wing vein L3

Genes whose perturbation gives this phenotype (1):
- tt (tilt): tt<1> PMID:40747252
